Gene set: positive regulation of tumor necrosis factor superfamily cytokine production
Species: Homo sapiens
Database: Harmonizome dataset GO Biological Process Annotations 2023
Description: Any process that activates or increases the frequency, rate or extent of tumor necrosis factor superfamily cytokine production. (Gene Ontology, GO_1903557)
Link: http://amigo.geneontology.org/amigo/term/GO_1903557
Set type: biological process
Association: gene-biological process associations from curated gene annotations
Measurement: association by literature curation

Genes (83):
TLR3, PTPN11, IFNG, OAS1, RASGRP1, MAVS, FCGR3A, PTPRC, C1QTNF4, IL33, CD84, THBS1, LILRP2, RIPK1, HSPB1, SPN, FADD, ORM2, TYROBP, CCR2, TLR2, IL23A, TWIST1, PF4, JAK2,
EHHADH, OAS3, CD86, OAS2, TMEM106A, ORM1, SETD4, LGALS9, SPHK2, PTPRJ, EPHB2, IL1A, MMP8, TLR1, LY96, ADAM8, IL17F, CCL3, PYCARD, AZU1, SYK, RIGI, BCL10, LCP1, IFIH1,
APP, LILRA2, CLEC7A, DDT, FRMD8, CCL19, WNT5A, TLR9, HMGB1, STAT3, FZD5, TIRAP, AGER, PLCG2, IFNGR1, DHX9, TLR4, HAVCR2, NOD2, AMH, CD2, ISL1, IL6, IL12B, ARFGEF2,
CD14, IL17A, TNFRSF8, HLA-E, PSEN1, CYBA, ARHGEF2, CLU
